# chromosome, centromeric region

Organism: Mus musculus
Source: Gene Ontology annotations
Aspect: cellular component
Evidence codes: IBA biological aspect of ancestor; IDA direct assay; IEA electronic annotation; ISO sequence orthology; ISS sequence or structural similarity; NAS non-traceable author statement

The region of a chromosome that includes the centromeric DNA and associated proteins. In monocentric chromosomes, this region corresponds to a single area of the chromosome, whereas in holocentric chromosomes, it is evenly distributed along the chromosome.

Genes annotated directly (42):
- Aurkb (aurora kinase B): located in, IDA (existence starts and ends during mitotic prophase) PMID:26919979; IDA (existence starts and ends during mitotic metaphase) PMID:26919979; IDA (existence starts and ends during mitotic prometaphase) PMID:26919979; IEA
- Aurkc (aurora kinase C): located in, IDA PMID:12584241; IEA
- Birc5 (baculoviral IAP repeat-containing 5): is active in, IDA PMID:25645018 | located in, ISS; IEA; ISO; ISO PMID:11084331
- Bub1 (BUB1, mitotic checkpoint serine/threonine kinase): located in, IDA PMID:12355205
- Cbx1 (chromobox 1): located in, ISO
- Cbx3 (chromobox 3): located in, ISO
- Cdca8 (cell division cycle associated 8): is active in, IBA | located in, IEA; ISO
- Cdk11b (cyclin dependent kinase 11B): is active in, ISO | located in, IEA
- Cenpa (centromere protein A): located in, IDA PMID:22516971; IEA; ISO; ISO PMID:11084331
- Cenpb (centromere protein B): located in, IEA; ISO; ISO PMID:11084331
- Cenpe (centromere protein E): located in, IEA; ISO; ISO PMID:11084331
- Cenpf (centromere protein F): is active in, IBA | located in, IEA; ISO; ISO PMID:11084331
- Cenpv (centromere protein V): is active in, IDA PMID:34764261 | located in, IEA
- Dnmt3a (DNA methyltransferase 3A): located in, IDA PMID:15456878; IDA PMID:22516971; IEA
- Dnmt3b (DNA methyltransferase 3B): located in, IDA PMID:15456878; IDA PMID:22516971; IEA
- Dscc1 (DNA replication and sister chromatid cohesion 1): is active in, IBA | located in, IEA; ISO
- Fbxo47 (F-box protein 47): located in, IDA PMID:39244596
- Hells (helicase, lymphoid specific): located in, IDA PMID:14612388
- Hjurp (Holliday junction recognition protein): is active in, IBA | located in, IDA PMID:22516971; ISS; IEA; ISO
- Incenp (inner centromere protein): located in, IDA PMID:12584241; ISS; IEA; ISO; 1 more
- Kif2c (kinesin family member 2C): located in, IDA (part of spermatocyte) PMID:19283064; IEA; ISO
- Mad2l1 (MAD2 mitotic arrest deficient-like 1): located in, IDA PMID:12355205
- Mis18a (MIS18 kinetochore protein A): is active in, IBA | located in, IDA PMID:22516971; NAS PMID:38951710; IEA
- Mis18bp1 (MIS18 binding protein 1): is active in, IBA | located in, NAS PMID:38951710; IEA
- Mki67 (antigen identified by monoclonal antibody Ki 67): located in, IDA PMID:12355204
- Ndc80 (NDC80 kinetochore complex component): located in, ISO
- Nsmce1 (NSE1 homolog, SMC5-SMC6 complex component): located in, IDA (part of embryonic stem cell; existence starts and ends during mitotic metaphase) PMID:26919979; IDA (part of embryonic stem cell; existence starts and ends during mitotic anaphase) PMID:26919979; IDA (part of embryonic stem cell; existence starts and ends during mitotic prometaphase) PMID:26919979
- Oip5 (Opa interacting protein 5): is active in, IBA | located in, NAS PMID:38951710; IEA
- Plk1 (polo like kinase 1): located in, IDA (existence starts and ends during mitotic prometaphase) PMID:26919979; IDA (existence starts and ends during mitotic cell cycle) PMID:26919979
- Ppp2ca (protein phosphatase 2 (formerly 2A), catalytic subunit, alpha isoform): located in, IDA PMID:18084284; IEA
- Rad21 (RAD21 cohesin complex component): located in, IDA (part of embryonic stem cell; existence starts and ends during mitotic prometaphase) PMID:26919979; IEA
- Sgo1 (shugoshin 1): located in, IDA PMID:18084284; IEA; ISO
- Sgo2a (shugoshin 2A): located in, IDA PMID:17205076; IDA PMID:18084284; IEA; ISO
- Skp1 (S-phase kinase-associated protein 1): located in, IDA PMID:39244596
- Smc1b (structural maintenance of chromosomes 1B): located in, IDA PMID:11564881; IEA
- Smc4 (structural maintenance of chromosomes 4): located in, IDA (part of embryonic stem cell; existence starts and ends during mitotic prometaphase) PMID:26919979
- Smc5 (structural maintenance of chromosomes 5): located in, IDA (part of embryonic stem cell; existence starts and ends during mitotic metaphase) PMID:26919979; IDA (part of embryonic stem cell; existence starts and ends during mitotic anaphase) PMID:26919979; IDA (part of embryonic stem cell; existence starts and ends during mitotic prometaphase) PMID:26919979
- Smc6 (structural maintenance of chromosomes 6): located in, IDA (part of embryonic stem cell; existence starts and ends during mitotic metaphase) PMID:26919979; IDA (part of embryonic stem cell; existence starts and ends during mitotic anaphase) PMID:26919979; IDA (part of embryonic stem cell; existence starts and ends during mitotic prometaphase) PMID:26919979
- Ss18l1 (SS18, nBAF chromatin remodeling complex subunit like 1): located in, ISS PMID:16968740
- Sycp3 (synaptonemal complex protein 3): located in, IDA PMID:28380054; IEA
- Top2a (topoisomerase (DNA) II alpha): located in, IDA (part of embryonic stem cell) PMID:26919979
- Wdhd1 (WD repeat and HMG-box DNA binding protein 1): located in, IDA PMID:21266480

Genes annotated directly: located in, IEA (37):
Cbx5, Cenpc1, Cenpi, Cenpk, Cenpl, Cenpn, Cenpo, Cenpp, Cenpq, Cenps, Cenpx, Ercc6l, Flywch1, Fmr1, Itgb3bp, Kat7, Lrwd1, Meikin, Ncapd3, Nek2, Ngdn, Pkhd1, Ppp2cb, Ppp2r5a, Rcc2,
Rec8, Smc1a, Smc3, Stag2, Stag3, Suv39h1, Suv39h2, Sycp1, Sycp2l, Uvrag, Wapl, Zw10

Genes annotated directly: located in, ISS; IEA; ISO (10):
- Ctcf (CCCTC-binding factor)
- Dapk3 (death-associated protein kinase 3)
- Cenpw (centromere protein W)
- Noazfp (nucleolar atypical zinc finger)
- Luzp1 (leucine zipper protein 1)
- Firrm (FIGNL1 interacting regulator of recombination and mitosis)
- Cenpt (centromere protein T)
- Ercc6l2 (excision repair cross-complementing rodent repair deficiency, complementation group 6 like 2)
- Ppp2r5c (protein phosphatase 2, regulatory subunit B', gamma)
- Ppp2r1a (protein phosphatase 2, regulatory subunit A, alpha)

Genes annotated directly: located in, IEA; ISO (4):
BC005624 Daxx Mis12 Sgo2b

Complexes and other annotated entities (1):
- CENP-A recruiting complex: located in, NAS PMID:38951710

Further genes annotated to more specific terms (167):
Actb Actl6a Actl6b Ahctf1 Anapc16 Apc Arhgap33os Arid2 Atrx Aurka Baz1a Baz1b Bod1 Brd7 Bub1b Bub3 Ccnb1 Cdc20 Cdt1 Cebpb Cenph Cenpm Cenpu Cfdp1 Champ1
Chmp1a Chmp1b Chmp2a Chmp2b Chmp3 Chmp4b Chmp4c Chmp5 Chmp6 Chmp7 Chrac1 Ckap5 Clasp1 Clasp2 Crebbp Dctn1 Dctn2 Dctn4 Dnmt1 Dsn1 Dync1i1 Dync1li1 Dync1li2 Dynll1 Dynlt3
Esco2 Ezh2 Fbxo28 Fbxw11 G2e3 Gpatch11 Gtf2b H2ac11 H2ac13 H2ac15 H2ac22 H2ac23 H2ac24 H2ac4 H2ac6 H2ac7 H2ac8 H2al1a H2al1b H2al1e H2al1j H2al1k H2al1m H2al1n H2al1o
H2al2a H2bc21 H3f3c H4c1 Hnrnpu Hsf1 Ikzf1 Kat2b Kat5 Kat8 Kdm4a Kdm4b Kdm4c Kdm4d Kif18a Kmt5b Kmt5c Knl1 Knstrn Kntc1 Macroh2a1 Mad1l1 Meaf6 Mtbp Mtcl1
Ncapd2 Ncapg Nde1 Ndel1 Nsl1 Nuf2 Nup107 Nup133 Nup160 Nup37 Nup43 Nup85 Nup98 Orc2 Pafah1b1 Pbrm1 Phf10 Phf2 Pinx1 Plk2 Plk3 Plk5 Pmf1 Pole3 Ppp1r12a
Prpf4b Psen1 Psen2 Rangap1 Rassf2 Sec13 Seh1l Sin3a Sirt6 Ska1 Ska2 Ska3 Smarca4 Smarca5 Smarcb1 Smarcc1 Smarcc2 Smarcd1 Smarcd2 Smarce1 Snai1 Spag5 Spc24 Spc25 Spdl1
Spout1 Sugt1 Sycp2 Tex14 Tpr Trappc12 Trp53bp1 Ttk Uhrf2 Xpo1 Zfp207 Zfp276 Zfp512 Zfp512b Zfp618 Zwilch Zwint

Identifier: GO:0000775
Synonyms: centromere complex; chromosome, centric region
Parent terms: is a chromosomal region
Child terms with annotated genes: condensed chromosome, centromeric region (170); pericentric heterochromatin (46); chromosome, centromeric core domain (14)
